Gene group: Origin recognition complex (ORC)
Species: Drosophila melanogaster
Database: FlyBase gene groups
Identifier: FBgg0000510

Members (6):
- Orc1 (Origin recognition complex subunit 1)
- Orc4 (Origin recognition complex subunit 4)
- Orc2 (Origin recognition complex subunit 2)
- Orc3 (Origin recognition complex subunit 3)
- Orc6 (Origin recognition complex subunit 6)
- Orc5 (Origin recognition complex subunit 5)
